Cell type: Memory CD8+ T cell, Spleen, Melanoma
Species: Mus musculus
Database: CellMarker 2.0
Cell Ontology: CL:0000909
Papers: Mitochondrial C1qbp promotes differentiation of effector CD8+ T cells via metabolic-epigenetic reprogramming. Science advances 2021 (PMID 34860557)
Tissue: Spleen
Condition: Melanoma

Marker genes (2):
- Asns (asparagine synthetase): experiment (PMID 34860557)
- P2rx7 (purinergic receptor P2X, ligand-gated ion channel, 7): experiment (PMID 34860557)
